# EYA4 (EYA transcriptional coactivator and phosphatase 4)

Organism: Homo sapiens
Source: RegNetwork

Targets (1):
- SIX1 (SIX homeobox 1)
